Organism: Homo sapiens
Source: miEAA, miRBase Seed family mature

microRNAs (1):
- hsa-miR-302f

microRNA set: AAUUGCU
